Organism: Mus musculus
Source: Enrichr library Allen Brain Atlas
Set type: genes expressed above or below the brain average in a brain structure
Resource: http://www.brain-map.org/

Up-regulated or higher (301):
Adra2c, Aldh16a1, Arg2, Gprin3, Gpbar1, Wdpcp, Myo1b, Drd3, Cckar, Pebp4, Mst1r, Riok1, Mcm4, Icos, Zbed3, Tmem88, Vwa2, Erlin1, Fbxo32, Gnrh1, Ints12, Il17f, MGC50722, Sntg2, Atp6v0d2,
Dmbt1, Mageb16, Mkrn1, Itga5, Serpina9, Gnb5, Ca11, Hal, Mrgprx3-ps, Adcy4, Tmem125, Aldh18a1, Ccnb1, Nrp2, Sertad2, Cfb, Crybg3, Arglu1, Ankrd60, Filip1, Rps6ka3, Cdc42ep5, Dnaaf19, Trib3, KRTAP13-2,
UGT2B10, Crem, Tmtc1, Ssh2, Psapl1, Smyd3, Abcg2, Zbtb8os, Ltbr, Dctd, S100a5, Sh2d1a, G3bp1, Pde11a, Papolb, Chmp1b, Nfe2, Arl13b, Vrk2, Crabp2, Zfp770, Ust, Cav1, Tac1, Btaf1,
Ppp1r2, Epor, Isl1, Lysmd3, Pdia2, Slamf9, Aspn, C4ORF47, Htr5a, Tbc1d16, Popdc2, Nts, Arr3, Myf6, Gcat, LOC101929327, Lzic, C10ORF10, Tmem71, Lrrk2, Prss46, Dnmbp, Cyp11a1, Hpse2, SLC22A24,
Llph, Tasp1, Meltf, Tcf21, Hfm1, Pttg1ip, Dedd2, Baz1a, Cryba1, Cnfn, Tomm70a, Tcf15, Ric8b, Pou2af1, Nup43, Ddb2, Pum1, Lingo3, Bub1, Otof, Pbld1, Impa2, Pde7b, F3, Gng7,
Tmem213, Ccdc93, Sele, Tlr7, Trps1, Or10p1, Cldn10, C12ORF50, Kprp, Nme8, Arl11, Efhc2, Cdhr3, Itga9, Dmrtb1, Zfp217, Pold1, Kcna5, Lenep, Dhrs4, Bcl9l, Rasd2, Eppin, Tmem164, Ppat,
Dek, Flrt3, Cnga1, Rps6ka5, Cbr3, Lipi, Ralgps2, Prr15l, Krt14, Drd2, CYP3A7, Med31, Calr3, Ccdc14, Il2rg, Wnt2, Ebf4, Runx3, Mybl1, Plac1, Pde8b, Zswim6, Guca1a, Mchr1, Cox15,
Pcdha6, Rpe65, Vil1, Mro, Strn, Cdk19, Tmem220, Drd1, Pts, Rubcnl, Gnal, Dbp, Cd3d, Lrrc42, Pdyn, Lamb2, Commd1, Slc22a3, Lmbr1l, Kcne4, Sh3rf2, Gbp2, Slc22a1, Epx, Tmem38b,
Gcnt3, Sytl5, Gpr88, Crisp2, Pard3, Gucy2d, Cyp26a1, Slc12a1, HIST1H2BI, Hsd3b1, Utrn, Laptm5, Slc1a7, Itgav, Haus4, Acy1, Snip1, C1qtnf7, Rgs9, Slc26a5, Wbp4, Cdc42ep3, Pgm3, Fam135a, Prkab1,
D2hgdh, Nupr1, Ctse, Il13ra1, Snx11, Rnpepl1, Ryr1, Mgat4a, Tmcc3, Itgb8, C6ORF211, Ptgr1, Gpr83, Pde10a, Ces5a, Osbpl8, Nr2c2ap, Ppil3, Pde6a, Uhrf1, Ccrl2, Lrrtm3, Slc43a1, Ccm2, Wfs1,
Rasgrp2, Atp8b1, Bik, Ears2, Hoxb1, Nanos1, Adgrd1, Spata13, Adora2a, Bcr, Mpo, Smyd1, Zfp516, Padi4, Smurf2, PCDHGB3, Sdr9c7, Oprk1, B3gnt2, Matn1, Upb1, Gsg1l, Gnat2, Cux2, Gabrd,
Sh2b2, Fcer2a, Spesp1, Rgs18, Arhgap10, Fbxo36, Hhipl1, Gpr149, Rarb, Angpt2, Capn9, Adcy5, Gpr6, Efhc1, Arhgap22, Mthfd2, Fxyd4, Stil, Spats1, Irf5, Ppp1r7, Slc39a2, Trim8, Irak3, Dlx6,
Hoxd3

Down-regulated or lower (300):
Aatk, Abca2, Abhd8, Acad9, Aco2, Acsl5, Acsl6, Adgrg1, Adprh, Adrm1, Aifm3, Aktip, Ank, Ankrd24, Anln, Aplp1, App, Ate1, Atp13a2, Atp6v1a, Atp6v1e1, Atp6v1g2, Atxn2l, Bach2, Bbc3,
Bcap31, Bcat1, Bcl2l2, Bend6, Bscl2, C11ORF74, C14ORF93, C16ORF58, C17ORF62, C5ORF51, Cacna1g, Cadm3, Capns1, Caskin1, Ccnt2, Cct7, Cct8, Cd1d1, Cd81, Cd82, Cdh22, Chgb, Cib2, Clec1a, Clk1,
Clk3, Clpp, Cmas, Cox6b1, Cox7b, Crkl, Csdc2, Csnk2a1, Ctbp1, Ctps1, CTSV, Daam2, Dbi, Dcn, Ddx39a, Des, Dip2a, Dlat, Dap3, Dmac2l, Dmap1, Dnajc27, Dnajc6, Dner, Dnm1,
Dock9, Dstn, E2f1, Eef2, Efna5, Eftud2, Ephb6, Erp29, Erp44, Ess2, Fasn, Fbxl5, Fgf13, Fgf23, Fgfr2, Flt1, Flt3, Flvcr2, Flywch2, Fnbp1, Fosl1, Gdi1, Get3, Gfi1b, Glrb,
Gnas, Gpm6a, Gprasp1, Gprc5b, Gria4, Grik1, Hcn4, Hectd2, Hes3, Hes6, Hes7, Hexd, Hk1, Hoxa5, Hsp90b1, Hspa8, Hspd1, Idh3b, Ift81, Insig1, Ints1, Ints8, Iqsec1, Itpk1, Itsn1,
Jam3, Kansl1, Kcna2, Kcnc2, Kctd3, Khdrbs2, KIAA0930, Kif5a, Kif5c, Kif7, Kifap3, Klc1, Klhdc10, Klhdc2, Klhdc3, Klhl22, Kndc1, Lamp1, Laptm4a, Limk1, Lmo4, Lsamp, Ltn1, Ly6e, Lynx1,
Fez1, Maea, Mafk, Map2k6, Mapk11, Mast1, Med12l, Pfn2, Mrpl39, Mta3, Mtrex, Mtrr, Myd88, Nap1l3, Nars1, Nde1, Ndor1, Ndufs3, Neo1, Nfasc, Nfe2l1, Nfx1, Nme2, Nme5, Nmnat2,
Npdc1, Nrn1, Ntf5, Oat, Odf2, Olfm1, Os9, Pcdhgc4, Pcyox1, Pdgfra, Pex5l, Pfdn2, Pfkl, Pgap4, Phkb, Pik3c2a, Plcl1, Plekhh1, Plp1, Podxl2, Polr2m, Pop4, Popdc3, Ppm1a, Ppp2r1a,
Prep, Prkn, Psma5, Psmb7, Psme3ip1, Ptdss1, Rab31, Rabac1, Rbm11, Rbm15b, Rgs5, Rhbdl1, Rhog, Rimklb, Ring1, Rit2, Rnf13, Rnf6, Rpl15, Rpl4, Rpp25, Rragc, Rrp12, Rwdd2a, Scand1,
Scarb2, Scnm1, Sdcbp, Sdha, Selenop, Sema6a, Septin7, Setd5, Sfn, Sgo2a, Sin3b, Sirt2, Slc22a15, Slc26a7, Slc35b1, Slc6a17, Slc7a5, Slc9a7, Smad7, Smyd2, Snapc3, Snapc4, Snrpn, Sparcl1, Spata7,
Spcs2, Sqle, Stard4, Stard5, Stat6, Stk25, Stmn2, Suclg1, Synj1, Synj2, Syt5, Taf1, Tagln3, Tars1, TAZ, Tbce, Tbkbp1, Tfam, Thy1, Tmem145, Tmem242, Tmem25, Tmem50b, Tmem59l, Tmem97,
Tmt1a, Tnrc6a, Trappc3, Trim3, Trpc4ap, Tuba1a, TUBA3E, Tubb2b, Ube2j1, Uhmk1, Umps, Unc5b, Uqcr11, Usp22, Usp54, Vapb, Wrnip1, Wsb1, Wscd1, Ywhah, Ywhaq, Zbtb4, Zdhhc5, Zfp598, Zmat4

Gene list: plexiform layer of TuPal
